Organism: Mus musculus
Source: miEAA, miRTarBase mature

microRNAs (18):
mmu-miR-5123, mmu-let-7i-5p, mmu-miR-463-3p, mmu-let-7e-5p, mmu-let-7d-5p, mmu-let-7c-5p, mmu-miR-98-5p, mmu-let-7g-5p, mmu-miR-1961, mmu-miR-202-3p, mmu-miR-677-5p, mmu-let-7f-5p, mmu-miR-206-3p, mmu-miR-151-3p, mmu-let-7b-5p, mmu-miR-1a-3p, mmu-miR-378b, mmu-let-7a-5p

microRNA set: Mup11
